r3 part of the trigeminal motor nucleus
Mus musculus, Enrichr library Allen Brain Atlas

Set type: genes expressed above or below the brain average in a brain structure
Resource: http://www.brain-map.org/

Up-regulated or higher (301):
Abca1 Abca9 Ccr9 Adam19 Adamts14 Agmat Agtr2 Akr1e1 Alkbh4 Ankrd16 Ankrd35 Ano4 Ano6 Anxa2 Anxa4 Ap1ar Ap1g2 Arhgap9 Asb17 Asf1a Atg2a Atp5mf Batf Bcas1 Bcl2
Bcl2l13 Bltp3a C11ORF52 C17ORF62 C17ORF99 C18ORF8 C2ORF69 C3ORF20 C7ORF49 Ca1 Calcb Capn2 Casp14 Cast Cat Ccdc110 Ccdc154 Ccdc158 Ccr7 Cd151 Cd55 Cda Cdx4 Cep152 Cep290
Cfl2 Chodl Cidec Cisd3 Clec4n Cmc1 Coq10a Cpvl Crygn Crygs Cspg4 Cst8 Cthrc1 Dach2 Ddx47 Dffa Dis3 Dmp1 Dmrt3 Dnai7 Dqx1 Dusp22 Eci1 Eef1akmt2 Eif1ad
Elmod2 Entpd3 Epc2 Eral1 Ercc5 Esrp2 Evpl Exoc4 Fam120b Fam8a1 Fbln7 Fbxl18 Fbxw10 Fermt3 Fes FLJ22184 Gal3st1 Galk2 Ganc Gdap2 Gem Gga3 Glyat Gmpr Golt1a
Gpr107 Gpr45 Gpr82 Gpsm1 Grap Gstm3 Gtf2a1l Gucy2d Gsr Gxylt1 Gys1 H1f3 Hadha Hars1 Hddc2 Helq Hgsnat Hibch Hmcn1 Hoxc10 Hpn Hspb1 Igsf10 Il1rl1 Ino80d
Ints9 Irag1 Itga9 Itm2a Itpr2 Itpr3 Jak1 Kcnj14 Kcnrg Kctd15 KIAA0020 KIAA1324L Kif12 Klhl6 Klk14 Krt13 Layn Lnx1 Lrrc26 Lrrtm4 Lsm3 M6pr Mak16 Mcam Med21
Mep1b Mipol1 Mis18bp1 Atr Mocs3 Mogs Mrpl46 Mrpl47 Mrpl54 Mrps2 Msc Msh2 Mtap Mtf2 Mtif3 Mtm1 Mutyh Nbas Ncf1 Ndufb2 Nek9 Neurod4 Nhlrc1 Nhs Nif3l1
Ninj1 Nipbl Nog Or4b1 Orai1 Orc1 Ostf1 P2rx5 P2rx6 P2ry2 Pacrg Pappa Paqr7 Pard3b Parp2 Pcyt1b Pdgfd Pemt Pfn3 Pias4 Pkn3 Plscr5 Pms2 Polg2 Poll
Ppig Ppl Ppp1r14b Prmt1 Tns1 Rad1 Rala Ramac Rassf10 Rbak Rel Rhbdd3 Rnaseh2c Rpain Rpgrip1l Rpp30 S100a10 S100g Sarm1 Scamp1 Scaper Scrn2 Sec31a Sem1 Senp5
SERPINA3 Sftpc Sgca Sgcd She Shisal2b Slc18a3 Slc25a30 Slc35f2 Slc41a2 Slc45a4 Smc1a Smyd4 Spdya Stk32a Stx18 Surf2 Tab3 Tal2 Tapt1 Tbc1d2b Me1 Tcf21 Tfeb Thrsp
Timm8a1 Tm2d1 Tmem121 Tmem126b Tmem207 Tmem43 Tmem62 Tmem86b Tmem87a Tmprss12 Tmx3 Tnni1 TPD52L3 Traf3ip3 Trex2 Triap1 Tsen15 Tsks Ttk Tti2 Tuft1 Tyw1 Ube2l6 Ube3d Ubr1
Ufd1 Unc5cl Upp2 Usp5 Uts2 Vac14 Vamp3 Vamp5 Vipr2 Vps18 Vsx1 Wdr45 Wdr59 Wdr81 Wdr91 Xk Yeats2 Zfand2a Zfp354b Zfp654 Zhx3 Zik1 Zmym1 ZNF420 ZNF449
ZNF454

Down-regulated or lower (300):
1700024G13Rik, Acmsd, Actl7b, Actl9, Acvr1c, Adam20, Adgrg6, Agap2, Agr2, Alg3, Alg9, Amacr, Apobec4, Apol6, Arhgap42, Arl15, Arl4a, Arsk, Asb2, Aspn, Bex4, Bpifa3, Bsx, C11ORF96, C17ORF104,
C1ORF95, C1qb, C1qtnf2, C2ORF49, C3ORF52, C8ORF74, Catsperg2, Cbx7, Ccdc134, Ccdc63, Ccn5, Ccr8, Cd300e, Cdc6, Chml, Chtf18, Cldn4, Cntln, Cntnap3, Col22a1, Col8a2, Cpne2, Cpne5, Crip1, Crisp2,
Crym, CSHL1, Ctsh, Cybb, Cys1, D2hgdh, Dapk2, Ddx3y, Dennd10, Hrh2, Dipk1c, Dmbt1, Dnajb13, Dppa2, Dpy19l2, Dynlt5, Ehd2, En2, Eno4, Enpp3, Eps8l3, Epsti1, Ercc8, Etaa1, Exoc6,
Fancb, Fancl, Fbxw4, Fcgr2b, Fer1l5, Fgf16, Fos, Foxa1, Foxd1, Foxg1, Frmpd2, Fshr, Gata3, Gemin4, Gk, Glce, Gldc, Gnat2, Gpr142, Gpr161, Gpr20, Gpx8, Hacd4, Hdc, Hephl1,
Hook1, Hoxa6, Hoxb1, Hpx, Hyal1, Id2, Ifi35, Ifrd2, Il16, Il17re, Il5, Ing5, Itga1, Itgae, Kansl1l, Kcnd3, Kcne5, Kcng3, Kcnk7, KIAA1751, KIF4A, Klf6, Klk4, Krcc1, Krt18,
Krt40, Lama4, Lamb1, Lamp3, Las1l, Lcn6, Lefty2, Lims2, Lingo2, Lipn, LOC100129924, LOC100132146, Lrrk2, Ltbp1, Lypd6, Med6, Mei1, Mei4, Meig1, Morn2, MRGPRX4, Mtfr1, Mtnr1b, Mtrf1l, Mustn1,
Mybpc2, Mycbp, Mycbpap, Myl12b, Myo1e, Myo1h, Myod1, Myom3, Nek8, Neurl2, Nfkbil1, Nlrp12, Npas2, Tec, Nt5dc3, Nudt6, Nupr1, Odam, Olah, Olfml1, Omp, Opn3, Or10a2, Or10j5, OR1L6,
Or2c1, Or2t1, Or2t6, Or51i2, Or56a4, Or5i1, OR5J2, Or6a2, Osgep, Osr1, Otoa, P2rx2, Pcca, Pcdhac1, Pcdhga3, Pcdhga7, Pcdhgb2, Pck2, Pcolce, Pcsk4, Pdzrn3, Pm20d2, Pnliprp2, Pnrc2, Pou2af3,
Prkaa2, Prox1, Prss41, Prss58, Psmb10, Rad9b, Rangrf, Rassf1, Rbm39, Rbm4b, Rfx6, Rgsl1, Rhbg, Ripply2, Rlbp1, Rnase12, Rnf169, Rnf2, Sema6c, Senp1, Sergef, Serpinb11, Sh3bp2, Sh3tc1, Sh3yl1,
Slc10a1, Slc11a1, Slc12a7, Slc13a2, Slc15a3, Slc16a7, Slc1a3, Slc26a1, Slc26a3, Slc35f1, Slc66a1, Slc6a14, Slc6a3, Slurp1, Smad2, Smagp, Spmap2l, Spns3, Stag3, Steap3, Suclg2, Susd5, Svbp, Syce1, Sycp1,
Syt16, Syt8, Taar9, Tas2r142-ps5, Tceanc, Tcfl5, Tcp11l2, Tdp1, Tent5b, Tgfb2, Tmem119, Tmem164, Tmem171, Tmem179b, Tmem236, Tmem239, Tmem47, Tmem52, Tmem53, Tnfaip8l1, Tnfrsf8, Tom1, Tom1l1, Trat1, Trem1,
Trib3, Tssc4, Ttll10, Txndc2, Ucp1, Ugt2b5, Unc5d, Unk, Uqcrq, Vax1, Vwde, Wdr38, Wfdc5, Xrcc2, Xrra1, Zbtb8a, Zfp354a, Zfp641, Zfp667, Zfp865, Zkscan17, ZNF286A, ZNF616, ZNF726, Zpld1
